Organism: Homo sapiens
Source: Human Phenotype Ontology gene annotations

Genes with this phenotype in their diseases (9):
- ANKRD11 (ankyrin repeat domain 11): KBG syndrome (ORPHA:2332, frequent)
- DHRS3 (dehydrogenase/reductase 3): craniosynostosis-scoliosis syndrome (OMIM:621499, 2/2)
- EDN1 (endothelin 1): auriculocondylar syndrome 3 (OMIM:615706, 1/9)
- KMT2D (lysine methyltransferase 2D): choanal atresia-athelia-hypothyroidism-delayed puberty-short stature syndrome (OMIM:620186, 1/9)
- NFIX (nuclear factor I X): Marshall-Smith syndrome (OMIM:602535, 1/2)
- NOG (noggin): multiple synostoses syndrome 1 (OMIM:186500, 1/5)
- TELO2 (telomere maintenance 2): TELO2-related intellectual disability-neurodevelopmental disorder (ORPHA:488642, occasional)
- TNFRSF11A (TNF receptor superfamily member 11a): Paget disease of bone 2, early-onset (OMIM:602080, 1/1)
- VARS1 (valyl-tRNA synthetase 1): neurodevelopmental disorder with microcephaly, seizures, and cortical atrophy (OMIM:617802, 1/2)

Phenotype: Bilateral conductive hearing impairment
A bilateral type of conductive hearing impairment.
Identifier: HP:0008513
Synonyms: Bilateral conductive deafness; Bilateral conductive hearing loss
Parent terms: is a Conductive hearing impairment
